# LEUKODYSTROPHY AND ACQUIRED MICROCEPHALY WITH OR WITHOUT DYSTONIA

Organism: Homo sapiens
Source: Rat Genome Database disease ontology annotations
Evidence codes: IAGP association of genotype and phenotype

Genes annotated directly (1):
- PLEKHG2 (pleckstrin homology and RhoGEF domain containing G2): IAGP from OMIM; IAGP from ClinVar PMID:25741868; IAGP from ClinVar PMID:28492532

Identifier: DOID:9009169
Synonyms: LDAMD; PLEKHG2-related condition
Parent terms: is a leukodystrophy; is a microcephaly
